CTD Gene-Chemical Interactions
Organism: Homo sapiens
Source: Harmonizome
Chemical-gene interactions curated from literature

carboprostacyclin: IL10, PTGIR, TNF
nonanal: AKR1B1
  A fatty aldehyde formally arising from reduction of nonanoic acis. Metabolite observed in cancer metabolism. (Chemical Entities of Biological Interest Ontology, CHEBI_84268)
CFM 1: CASP2, CASP3, CASP8, CASP9, NTRK3
4-methylumbelliferyl glucoside: GAA
bismuth tripotassium dicitrate: IFNG, IL1B, NOS2, TNF
ethylene bromohydrin: CYP2E1
3',4',7-trihydroxyisoflavone: CASP3, CASP9, CAT
  A 7-hydroxyisoflavone that is daidzein substituted by a hydroxy group at position 3'. (Chemical Entities of Biological Interest Ontology, CHEBI_50399)
Protoporphyrins: AREG, BTC, EREG, SLCO1B1
SR 48692: FOS
Dibucaine: BCHE, NR1I2
decane: CXCL8, IL6
  A straight-chain alkane with 10 carbon atoms. (Chemical Entities of Biological Interest Ontology, CHEBI_41808)
JBT-3002: NOS2, TNF
5-methylfurtrethonium: CHRM1, CHRM2, CHRM3, CHRM4
N,N-Dimethyltryptamine: HTR2A
  A tryptamine derivative having two N-methyl substituents on the side-chain. (Chemical Entities of Biological Interest Ontology, CHEBI_28969)
retrorsine: CYP2C19, CYP3A4, SLC22A1
  A macrolide that has formula C18H25NO6. (Chemical Entities of Biological Interest Ontology, CHEBI_8822)
picene: AHR
  An ortho-fused polycyclic arene consisting of five fused benzene rings. It is obtained during the distillation of petroleum. (Chemical Entities of Biological Interest Ontology, CHEBI_33090)
krestin: GPX1, SOD2
FPL 64176: CAMK2A, DRD3
  1H-Pyrrole substituted at C-2 and -5 by methyl groups, at C-3 by methoxycarbonyl and at C-4 by a 2-benzylbenzoyl group. (Chemical Entities of Biological Interest Ontology, CHEBI_249982)
Crotalid Venoms: CAT, CHRM1, CHRM2, CHRM3, CHRM4, CHRM5
Liuwei Dihuang Decoction: AMFR
broxaterol: ADRB1, ADRB2, ADRB3
propyleneimine: HEXB
  An aziridine that has formula C3H7N. (Chemical Entities of Biological Interest Ontology, CHEBI_82340)
N-nitrosodiethanolamine: CYP2E1
  A nitroso compound that has formula C4H10N2O3. (Chemical Entities of Biological Interest Ontology, CHEBI_82357)
4-vinylpyridine: GSTA2, GSTP1
Trapidil: PTH
Lasofoxifene: AR, ESR2, MMP2, PGR
Lentinan: MAPK1, MAPK3, NOS2, RELA, TNF
FdUMP(10): TYMS
3-deazaguanine: XIAP
Ethidium: CD59, MT-CO1, IL1A, P2RX7
  The fluorescent compound widely used in experimental cell biology and biochemistry to reveal double-stranded DNA and RNA. (Chemical Entities of Biological Interest Ontology, CHEBI_42478)
